# mitochondrial unfolded protein response

Organism: Xenopus tropicalis
Source: Gene Ontology annotations
Aspect: biological process
Evidence codes: IBA biological aspect of ancestor

The series of molecular signals generated as a consequence of the presence of unfolded proteins in the mitochondrial matrix; results in transcriptional upregulation of nuclear genes encoding mitochondrial stress proteins.

Genes annotated directly (1):
- hspd1 (heat shock protein family D (Hsp60) member 1): involved in, IBA

Identifier: GO:0034514
Synonyms: mtUPR
Parent terms: is a cellular response to unfolded protein
